Relations of Homo sapiens SLC30A5 in MSigDB transcription factor motif sets, through Pathway Commons

SLC30A5 has its expression controlled by ATF6; CREB1; E4F1; EBF2; GTF3A; PAX4; XBP1.